# PMC8046804-41467 2021 22478 MOESM11 ESM.xlsx-Del AA-TCGA-Unnamed 34 TEAD1

Organism: Homo sapiens
Source: Enrichr library Rummagene transcription factors
Set type: gene sets mined from supplementary tables of open-access papers
Resource: https://rummagene.com/

Genes (85):
MLC1 CDPF1 SELENOO PIM3 ATXN10 MIOX SHISAL1 SAMM50 CHKB DENND6B POLDIP3 GRAMD4 RRP7A SBF1 PPARA SCUBE1 PKDREJ FBLN1 TTLL12 MAPK11 CELSR1 LMF2 EFCAB6 PHF21B PPP6R2
GTSE1 RRP7BP RIBC2 PLXNB2 PARVB ALG12 ARFGAP3 KLHDC7B ATP5MGL PARVG TTC38 CYB5R3 SHANK3 SYCE3 BRD1 NCAPH2 RTL6 MCAT MOV10L1 ARSA PANX2 KIAA0930 SULT4A1 UPK3A MAPK8IP2
NFAM1 BIK TSPO RABL2B SCO2 CPT1B A4GALT SERHL2 RABL2A MPPED1 TAFA5 CERK PACSIN2 PNPLA5 NUP50 CRELD2 ZBED4 HDAC10 PRR5 SIRAL2 ARHGAP8 SMC1B ATP5MG TRABD PNPLA3
MAPK12 TUBGCP6 TBC1D22A SERHL ACR WNT7B TTLL1 ADM2 TRMU TYMP

Study: PMC8046804
